Inh L1-2 VIP PTGER3 - Brain
Homo sapiens, Enrichr library HuBMAP ASCTplusB augmented 2022

Set type: marker genes of a cell type
Resource: https://hubmapconsortium.github.io/ccf-asct-reporter/

Genes (103):
- AASS (aminoadipate-semialdehyde synthase)
- ADAMTS19 (ADAM metallopeptidase with thrombospondin type 1 motif 19)
- ADGRA3 (adhesion G protein-coupled receptor A3)
- AFDN (afadin, adherens junction formation factor)
- AGO1 (argonaute RISC component 1)
- AMER2 (APC membrane recruitment protein 2)
- AMOTL1 (angiomotin like 1)
- ANKIB1 (ankyrin repeat and IBR domain containing 1)
- ANKRD17 (ankyrin repeat domain 17)
- ANTXR1 (ANTXR cell adhesion molecule 1)
- APBB2 (amyloid beta precursor protein binding family B member 2)
- ARHGEF10 (Rho guanine nucleotide exchange factor 10)
- ARHGEF12 (Rho guanine nucleotide exchange factor 12)
- ASAP3 (ArfGAP with SH3 domain, ankyrin repeat and PH domain 3)
- ATP8A1 (ATPase phospholipid transporting 8A1)
- B3GAT1 (beta-1,3-glucuronyltransferase 1)
- C5 (complement C5)
- CACHD1 (cache domain containing 1)
- CDH20 (cadherin 20)
- CDYL (chromodomain Y like)
- CHD6 (chromodomain helicase DNA binding protein 6)
- CHD8 (chromodomain helicase DNA binding protein 8)
- CHST3 (carbohydrate sulfotransferase 3)
- CNTN2 (contactin 2)
- CNTN5 (contactin 5)
- CSRNP3 (cysteine and serine rich nuclear protein 3)
- CTNNA2 (catenin alpha 2)
- DLG2 (discs large MAGUK scaffold protein 2)
- DOCK1 (dedicator of cytokinesis 1)
- DPP10 (dipeptidyl peptidase like 10)
- DSCAML1 (DS cell adhesion molecule like 1)
- ENAH (ENAH actin regulator)
- EVC (EvC ciliary complex subunit 1)
- FAM193A (family with sequence similarity 193 member A)
- FARP1 (FERM, ARH/RhoGEF and pleckstrin domain protein 1)
- FAT1 (FAT atypical cadherin 1)
- FERMT2 (FERM domain containing kindlin 2)
- FIGN (fidgetin, microtubule severing factor)
- GIGYF2 (GRB10 interacting GYF protein 2)
- GLI3 (GLI family zinc finger 3)
- GOLIM4 (golgi integral membrane protein 4)
- GPAM (glycerol-3-phosphate acyltransferase, mitochondrial)
- GRM3 (glutamate metabotropic receptor 3)
- HEATR5A (HEAT repeat containing 5A)
- HIP1 (huntingtin interacting protein 1)
- IFT88 (intraflagellar transport 88)
- IGSF11 (immunoglobulin superfamily member 11)
- KCNH8 (potassium voltage-gated channel subfamily H member 8)
- KDM3A (lysine demethylase 3A)
- KDM3B (lysine demethylase 3B)
- KIF13A (kinesin family member 13A)
- KLHL27 (kelch like family member 27)
- KLHL32 (kelch like family member 32)
- LRP6 (LDL receptor related protein 6)
- LRRC7 (leucine rich repeat containing 7)
- LRRTM4 (leucine rich repeat transmembrane neuronal 4)
- MACF1 (microtubule actin crosslinking factor 1)
- MAP4K4 (mitogen-activated protein kinase kinase kinase kinase 4)
- NAV1 (neuron navigator 1)
- NAV2 (neuron navigator 2)
- NBPF10 (NBPF member 10)
- NBPF14 (NBPF member 14)
- NHSL1 (NHS like 1)
- NOTCH2 (notch receptor 2)
- NRG3 (neuregulin 3)
- PARD3 (par-3 family cell polarity regulator)
- PARD3B (par-3 family cell polarity regulator beta)
- PCDH11X (protocadherin 11 X-linked)
- PDLIM5 (PDZ and LIM domain 5)
- PHLPP1 (PH domain and leucine rich repeat protein phosphatase 1)
- PHYHIPL (phytanoyl-CoA 2-hydroxylase interacting protein like)
- PLPPR1 (phospholipid phosphatase related 1)
- PPP2R3A (protein phosphatase 2 regulatory subunit B''alpha)
- PRKD1 (protein kinase D1)
- PTK2 (protein tyrosine kinase 2)
- PTPN21 (protein tyrosine phosphatase non-receptor type 21)
- RDX (radixin)
- RNF169 (ring finger protein 169)
- SBF2 (SET binding factor 2)
- SCG3 (secretogranin III)
- SLF2 (SMC5/6 complex localization factor 2)
- SLITRK1 (SLIT and NTRK like family member 1)
- SOS2 (SOS Ras/Rho guanine nucleotide exchange factor 2)
- SOX13 (SRY-box transcription factor 13)
- SPAG9 (sperm associated antigen 9)
- ST18 (ST18 C2H2C-type zinc finger transcription factor)
- STMN4 (stathmin 4)
- SWT1 (SWT1 RNA endoribonuclease homolog)
- SYT10 (synaptotagmin 10)
- TDRD3 (tudor domain containing 3)
- TJP1 (tight junction protein 1)
- TRIP12 (thyroid hormone receptor interactor 12)
- TTC23 (tetratricopeptide repeat domain 23)
- UBR5 (ubiquitin protein ligase E3 component n-recognin 5)
- UNC79 (unc-79 subunit of NALCN channel complex)
- USP40 (ubiquitin specific peptidase 40)
- YAP1 (Yes1 associated transcriptional regulator)
- ZBBX (zinc finger B-box domain containing)
- ZC3H12C (zinc finger CCCH-type containing 12C)
- ZNF197 (zinc finger protein 197)
- ZNF609 (zinc finger protein 609)
- ZNF81 (zinc finger protein 81)
- ZSCAN20 (zinc finger and SCAN domain containing 20)
